Organism: Rattus norvegicus
Source: miEAA, GO Annotations indirect mature

microRNAs (3):
rno-let-7a-5p, rno-miR-1-3p, rno-miR-181d-3p

microRNA set: regulation of high voltage-gated calcium channel activity (GO:1901841)
